Organism: Homo sapiens
Source: Harmonizome dataset TISSUES Text-mining Tissue Protein Expression Evidence Scores
Set type: tissue
Association: protein-tissue associations from automated text-mining of biomedical literature
Measurement: association by text-mining

Genes (326):
OSCAR, ATOH1, MYO7A, ACP3, SLC25A16, SFTPC, HHLA1, OTOL1, TECTB, OTOP1, PHTF1, ENTPD5, AAAS, SLC26A4, PTPRQ, OTX1, POU4F3, PRDM7, CDH23, OTOG, OTOP3, OTOP2, IGLL5, PCDH15, NOX3,
PLS1, FGF10, PAX2, HMX3, MYO1C, HES5, HMG20B, DLX5, BARHL1, COCH, LFNG, PTPRR, FTL, ITGA8, BLOC1S6, FTH1, MYH15, BMP4, SFTPB, CALB1, MRS2, TGOLN2, NARS1, OTOS, GBX2,
AQP6, HCN1, NKX2-1, FRY, EMILIN1, ATP2B2, RIPOR2, BCLAF1, CLIC5, CNGA3, CALB2, SAT1, USH1C, OTOF, HOXB5, HMX2, HSPA4L, CYTH1, GATA3, AQP5, OTX2, NCOA1, NPTXR, VANGL2, PROS2P,
FGD1, CHST15, MAP3K9, CRIP2, ACHE, SIX1, PDGFB, DNAH8, TMPRSS3, PDE6C, PRICKLE2, G6PC1, CYS1, RBBP8, HMX1, CLGN, USH1G, MBNL2, BDNF, SCGB1A1, NOS3, MYO6, FN1, SLC44A2, JAG1,
FGF18, ABR, OR4F29, PDE8A, MYO15A, AGAP2, SDF4, KRT17, EPHA6, SLC12A3, PRL, HDAC2, WDR1, MGAM, CALM3, CALM2, SLC4A11, CALM1, CRP, CYBA, GJB2, HES7, MMRN1, PYCR1, PGRMC1,
GFI1, SCN8A, NOTCH1, TMPRSS4, ALDH18A1, NT5E, CASP3, CHAT, ZNF222, GLB1, SPRY4, MYO1E, PTCH1, DSC1, PDE1C, FGF8, HCN2, KCNMA1, AQP4, PDGFA, ALPP, EFS, FSTL1, MAP3K13, NTF3,
KCNQ4, KLK3, MIR183, TSPAN16, RCVRN, TH, TGFBR3, EFNA3, ALDH1A3, PDE9A, CLMP, MAPK8, SHH, SLC9A9, NOXO1, GLI1, NGFR, ALPG, ALPL, OR10R2, FLT1, CALCA, C1QB, RHO, GLI2,
PLCD1, LRSAM1, CASP14, EPHA4, FGF20, KCNK4, HPCA, CTSL, CHRNA4, SMAD9, CBLN1, PVALB, DNTT, TNC, DLX6, HBEGF, ESRRB, KCNK10, LAX1, TGFBR2, AQP2, PLP1, MGAT4C, SLC9A6, RBP1,
KCNAB1, TSHB, INS, TWIST2, SFTPD, PLAT, NDUFB11, LYZ, SMAD4, HINT1, REN, ANGPT1, FZD6, MSX1, SMO, EFNB3, CHGA, DDO, DLL1, NID1, BMPR1B, RDX, AQP3, MMP16, CHD7,
LAMC2, MMP9, REG1A, ESPN, SHB, ESCO2, ASIC2, POU3F4, FHL1, ELN, HSPA4, FOXF1, MAP3K12, HSF1, MAP3K11, EPHA5, STARD13, PKHD1, PDE10A, LMX1A, ALDH1A2, EPHB1, EFNA2, ELF3, EPHA7,
FGA, AMHR2, ARAF, FLG, SNAI2, MECOM, KCNK2, HOXB1, AQP7, KLF10, NTF4, PSAP, ADCY9, GJB6, SLC17A8, SNAI1, CLEC2A, DSC3, ID4, CHRNA9, POLDIP3, ASIC1, CRLF1, AGPS, P2RY6,
GALP, SLC12A1, FGF3, KCNJ3, FGF19, NPPA, CUBN, TECTA, OR10T2, POSTN, CRABP1, TGFBR1, NCOR1, HAT1, NEUROG1, PROK2, MMP2, LAMB2, KCNE1, CDH1, HSD17B2, UBC, USP9X, DECR1, H2AX,
RARG, EFNB1, MNX1, RPS27A, EYA1, KRT86, S100A4, SOX5, TRPV5, MYC, TMPRSS15, WNT2B, PCDH8, PAX5, PPP1R12A, FGFR2, DHCR7, CDKN1B, TRPV6, UGDH, FGFR3, PGC, MYCL, SAA1, ZEB2,
UBB

Set: inner ear vestibulum
The parts of the membranous labyrinth comprising the utricle and the saccule and contained in the cavity of the bony labyrinth. (BRENDA Tissue and Enzyme Source Ontology, BTO_0003382)
